Pelizaeus-Merzbacher Disease
Homo sapiens, DisGeNET, all sources

UMLS: C0205711
Class: Disease or Syndrome

Score 0.3 or more (2):
PLP1, LMNB1

Score 0.1 to 0.3 (5):
PTHLH, AIMP1, POLR3A, PRDX5, PDXP

Score below 0.1, mostly text-mined (23):
- GJC2 (gap junction protein gamma 2)
- RNF6 (ring finger protein 6)
- VEGFD (vascular endothelial growth factor D)
- MBP (myelin basic protein)
- PMP22 (peripheral myelin protein 22)
- AFP (alpha fetoprotein)
- AMH (anti-Mullerian hormone)
- CAPN1 (calpain 1)
- CAPN2 (calpain 2)
- CAPN3 (calpain 3)
- GJA3 (gap junction protein alpha 3)
- GPM6B (glycoprotein M6B)
- L1CAM (L1 cell adhesion molecule)
- MAG (myelin associated glycoprotein)
- MSH3 (mutS homolog 3)
- RARS1 (arginyl-tRNA synthetase 1)
- TYRP1 (tyrosinase related protein 1)
- TBPL1 (TATA-box binding protein like 1)
- TUBB4A (tubulin beta 4A class IVa)
- KCNQ1OT1 (KCNQ1 opposite strand/antisense transcript 1)
- IFT122 (intraflagellar transport 122)
- SPG16 (spastic paraplegia 16 (complicated, X-linked recessive))
- CDT1 (chromatin licensing and DNA replication factor 1)
